# abdominal 3 basiconical sensillum dbd

Organism: Drosophila melanogaster
Source: FlyBase phenotype annotations (phenotypic class, or the anatomical structure affected)

Genes whose perturbation gives this phenotype (1):
- spdo (sanpodo): spdo<G104> PMID:9550717; spdo<K433> PMID:9550717
